Organism: Homo sapiens
Source: DISEASES (Jensen lab), knowledge channel; confidence from 1 to 5

Genes annotated directly (1):
- IRF6 (interferon regulatory factor 6): confidence 5, MedlinePlus

Term: popliteal pterygium syndrome
A syndrome characterized by abnormal development of the face, skin and genitals. Clinical expressions of the disease include cleft lip, with or without cleft palate, contractures of the lower extremities, abnormal external genitalia, syndactyly of fingers and/or toes, and a pyramidal skin fold over the hallux nail. It has material basis in mutations in the IRF6 gene on chromosome 1.
Identifier: DOID:0060055
Synonyms: cleft lip-palate, paramedian mucous cysts of the lower lip, popliteal pterygium, digital and genital anomalies; facio-genito-popliteal syndrome; faciogenitopopliteal syndrome; popliteal web syndrome; PPS
Parent terms: is a autosomal dominant disease; is a syndactyly; is a cleft palate; is a Urogenital Abnormalities; is a Lower Extremity Deformities, Congenital; is a Eye Abnormalities; is a cleft lip
